Organism: Homo sapiens
Source: ChEA3 tissue library, brain
Content: genes co-expressed with the factor in samples of this tissue

Co-expressed genes (300):
EIF4E, RP11-572P18.1, C6orf62, PRDX3, PHIP, CSNK1A1, BAG4, TMEM33, UBA6, DCUN1D4, ATP10B, PCMTD1, SEPTIN7, DDX3Y, THUMPD1, CHD9, ANKRD10, ZNF292, ORC4, TLK1, FAM171B, SUB1, PPP1CB, OGA, PUS7L,
MPHOSPH9, ZMYM2, RIMKLB, LDHB, BNIP3L, HTN1, TMEM41B, KLHL28, STMN1, PPIP5K2, AASS, PDS5B, LDHAL6CP, SRSF6, MATR3, WTAP, SBNO1, MMS22L, ARID2, ASB3, NEK1, PRKAA1, ASTN2, TBL1XR1, CYSLTR1,
SAR1A, RO60, AEBP2, SRGAP2C, ZNF22, PIAS1, TCF4, STRN3, ZNF638, PPP1R12A, CALM2, PTBP2, CCDC88A, DEPDC1B, TPH2, PGAP1, UBE2W, ZNF518A, LCLAT1, PPP2R5E, PSMA2, JMJD1C, PPP2R5C, CAPZA2, PCMTD2,
CCDC82, IGDCC4, FNIP1, DZIP3, REV3L, ARHGAP15, PPP6R3, ZNF286A, RP11-749H20.3, POGZ, SMC4, SSBP2, N4BP2L2, TIGD1, BAZ2B, RANBP17, NXNL2, MORC4, MRPL42, EMC2, RIF1, SESN3, RP11-153M7.3, PARP15, HAPSTR1,
TRA2A, TSPYL1, SLC35F1, DMTF1, PAFAH1B2, OGT, SOX4, MAP3K1, ARF6, PFN2, DCUN1D1, EFNA5, KCNE4, THOC2, TECRL, C9orf72, KIF20B, FRYL, PAPOLA, KMT2E, CHD1, ATM, OCLN, CFAP69, PDCD4,
UBR2, ADAM10, ZNF451, NDC1, CLN5, ARL6IP1, HTN3, PNISR, PTPRG, ETNK1, PTPN4, MDM4, ZSCAN30, DCLRE1C, SLFN12L, MTPAP, ZNF518B, RDH16, PTEN, SALL3, NFIA, ARID4A, RB1CC1, CDC42BPA, ALG10B,
SNX13, KANSL1L, POU5F2, CTD-2554C21.2, SYNE2, CENPC, OPHN1, ABCC9, TOB1, ANKRD28, EIF3E, FMR1, NEMF, C18orf54, MARCHF6, DDX5, ATOSA, LCORL, EPPIN, RNF217, PAN3, SKIC3, TIA1, RP4-635E18.9, SNRPGP10,
GNAI3, MIER1, RPL7, TMEM182, SERINC5, ANP32E, NOSTRIN, PPP1R9A, DYNC2H1, REXO1L1P, HAT1, BCLAF1, EYS, AP002962.1, TCF12, MORF4L1, ARID1B, RFX3, MORF4L2, SFT2D2, SP4, AC008072.1, WDR75, CXADR, WNK3,
HBP1, PHC3, DDX6, INO80D, SHISA2, SF3B1, TXLNGY, CHP1, SLC39A10, FSIP2, SLC35A5, PSMC6, SHPRH, FAM234B, SMIM14, RP11-195B21.3, PTPRZ1, TOP2B, EPM2AIP1, TAOK1, FRK, ZNF121, ARHGAP12, USP33, NUP107,
DCP2, TASOR, SLX4IP, MCTP2, SHISA9, ZC3H11D, NR2C1, KLHL24, PELI2, SKIL, SEC22B, SPATA6L, CEP350, TFPI, MAPK1IP1L, ATF2, WSB1, AKR1B15, MIPOL1, SKIDA1, ZBTB10, SLC25A36, ZBTB37, RAD54B, UGGT2,
DHRS9, TRIP11, FANCM, G2E3, TMEM212, RGPD6, SRSF10, CACNB2, FAM111A, DPYSL2, C3orf70, SCART1, RBBP6, CPLANE1, ZNF644, ACSM2A, CAPS2, DELEC1, MRE11, GALR1, ZNF148, POTEC, APOL4, SRGAP2B, UTY,
ANKIB1, ALPK1, ZFYVE16, USP9Y, WDPCP, TRAPPC3L, TBC1D32, ORC3, XAF1, INTS6, CCNC, RFTN2, ZFHX4, ZBTB44, SP3, BROX, RP11-484L7.2, WDR89, RANBP2, YPEL5, CAPZA1, CCDC14, POGLUT1, MYOM3, CNOT2

Transcription factor: GPBP1 (GC-rich promoter binding protein 1)
